response to dietary excess (GO:0002021)
Homo sapiens, miEAA, GO Annotations indirect mature

microRNAs (23):
- hsa-miR-1183
- hsa-miR-329-3p
- hsa-miR-3606-3p
- hsa-miR-362-3p
- hsa-miR-3919
- hsa-miR-3941
- hsa-miR-4311
- hsa-miR-452-3p
- hsa-miR-4742-3p
- hsa-miR-4775
- hsa-miR-4789-3p
- hsa-miR-488-3p
- hsa-miR-496
- hsa-miR-510-3p
- hsa-miR-513a-3p
- hsa-miR-513c-3p
- hsa-miR-526b-5p
- hsa-miR-548l
- hsa-miR-603
- hsa-miR-642a-3p
- hsa-miR-642b-3p
- hsa-miR-6869-5p
- hsa-miR-8485
